GO term: O-fucosylpeptide 3-beta-glucosyltransferase activity
Species: Sus scrofa
Database: Gene Ontology annotations
Description: Catalysis of the transfer of a alpha-D-glucose residue from UDP-alpha-D-glucose to the fucose residue of a fucosylated protein acceptor.
Identifier: GO:0160265
Parent terms: is a UDP-glucosyltransferase activity
Aspect: molecular function
Evidence codes: IEA electronic annotation

Genes annotated directly (1):
- B3GLCT (beta 3-glucosyltransferase): enables, IEA
